Organism: Mus musculus
Source: miEAA, GO Annotations indirect mature

microRNAs (48):
mmu-let-7b-5p mmu-miR-124-3p mmu-miR-129-5p mmu-miR-136-5p mmu-miR-140-5p mmu-miR-149-5p mmu-miR-150-5p mmu-miR-15a-5p mmu-miR-1843a-5p mmu-miR-1960 mmu-miR-1971 mmu-miR-1981-5p mmu-miR-19b-3p mmu-miR-1b-5p mmu-miR-24-3p mmu-miR-27a-3p mmu-miR-297a-5p mmu-miR-297b-3p mmu-miR-301b-3p mmu-miR-3065-5p mmu-miR-30e-5p mmu-miR-3110-5p mmu-miR-329-3p mmu-miR-34a-5p mmu-miR-362-3p
mmu-miR-363-5p mmu-miR-466a-3p mmu-miR-466b-3p mmu-miR-466c-3p mmu-miR-466d-3p mmu-miR-466e-3p mmu-miR-466f-3p mmu-miR-466i-3p mmu-miR-466m-3p mmu-miR-466n-3p mmu-miR-466o-3p mmu-miR-466p-3p mmu-miR-467g mmu-miR-501-5p mmu-miR-5101 mmu-miR-5107-5p mmu-miR-5125 mmu-miR-5127 mmu-miR-541-5p mmu-miR-590-3p mmu-miR-669m-3p mmu-miR-7b-5p mmu-miR-9-5p

microRNA set: condensed nuclear chromosome (GO:0000794)
